Disease: combined oxidative phosphorylation deficiency 51
Species: Xenopus tropicalis
Database: Alliance of Genome Resources disease annotations
Description: A combined oxidative phosphorylation deficiency that has material basis in homozygous or compound heterozygous mutation in the PTCD3 gene on chromosome 2p11.2.
Identifier: DOID:0112137
Synonyms: COXPD51; PTCD3-RELATED CONDITION
Parent terms: is a autosomal recessive disease; is a combined oxidative phosphorylation deficiency
Evidence codes: IEA electronic annotation

Associated genes (1):
- ptcd3 (pentatricopeptide repeat domain 3): implicated via orthology, IEA based on PTCD3 (Hsa)
